Proteins Involved in Hepatocellular Carcinoma
Homo sapiens, Enrichr library Elsevier Pathway Collection

Set type: genes taking part in a curated pathway
Resource: http://www.transgene.ru/disease-pathways/

Genes (130):
FOS AFP TGFB1 FLT1 NOS2 CTNNB1 KDR MYC CDK2 SHC1 COMMD7 RUNX3 KRAS MET PTK2 CDKN1B PTEN ARHGEF39 APC CCNE1 CDKN2A ESR1 IL10 SRC IL4
FMNL2 STK11 NCOA3 NOS3 RHOA MAPK8 TGFA EP300 CREB1 HBEGF KLF6 MAPK1 AKT1 WNT3A MDM2 HDGF HULC MMP9 VEGFA CTAG2 BATF2 NDRG3 FGF2 ANG CASP8
ROCK1 TGFBR1 IGF2 MTOR CDK4 BMI1 TP73 ICAM1 KRT9 BAX TP53 WNT5A FHIP2B SOD2 JAK2 MARVELD1 PPARA RB1 INS SUMO1 AR IL17A PDGFRA SHH FASLG
E2F1 HIF1A PLPP5 EGF CFAP52 ACTR1B FRA16D KLF8 CAV1 IFNB1 STK4 GABRQ URGCP BCL2L1 IGF1R CDKN1A HEPACAM FAM43B PDGFC FBXO31 CASP3 TYMP PARP1 BCL2 STAT3
CPE BRAF ERBB3 HRAS XPO4 STAT5A m_Rian TNF DSE CDK1 IRS1 VEGFD JUN CCND1 HDAC2 CTDSP2 IL2 RPS15A IFNG FOXO1 IGF1 AGT C1QTNF6 ITGB1 ERBB2
EPCAM FZD7 OPN3 SOX9 EGFR
